Organism: Mus musculus
Source: RegNetwork

Targets (37):
- Cbx5 (chromobox 5)
- Chd7 (chromodomain helicase DNA binding protein 7)
- Csnk2a1 (casein kinase 2, alpha 1 polypeptide)
- Esrrb (estrogen related receptor, beta)
- Foxp3 (forkhead box P3)
- Hdac1 (histone deacetylase 1)
- Hdac10 (histone deacetylase 10)
- Hdac11 (histone deacetylase 11)
- Hdac2 (histone deacetylase 2)
- Hdac4 (histone deacetylase 4)
- Hdac6 (histone deacetylase 6)
- Hdac7 (histone deacetylase 7)
- Hdac8 (histone deacetylase 8)
- Hr (Hr, lysine demethylase and nuclear receptor corepressor)
- Ing2 (inhibitor of growth family, member 2)
- L3mbtl2 (L3MBTL2 polycomb repressive complex 1 subunit)
- Mbd2 (methyl-CpG binding domain protein 2)
- Mbd3 (methyl-CpG binding domain protein 3)
- Morf4l1 (mortality factor 4 like 1)
- Mta2 (metastasis-associated gene family, member 2)
- Mta3 (metastasis associated 3)
- Nanog (Nanog homeobox)
- Phf12 (PHD finger protein 12)
- Phf21a (PHD finger protein 21A)
- Pou5f1 (POU domain, class 5, transcription factor 1)
- Rbbp4 (retinoblastoma binding protein 4, chromatin remodeling factor)
- Rbbp7 (retinoblastoma binding protein 7, chromatin remodeling factor)
- Sall1 (spalt like transcription factor 1)
- Sall4 (spalt like transcription factor 4)
- Sap18 (Sin3A-associated polypeptide 18)
- Sap30 (Sin3A associated protein 30)
- Satb2 (special AT-rich sequence binding protein 2)
- Sin3a (SIN3 transcription regulator family member A)
- Sox2 (SRY (sex determining region Y)-box 2)
- Suds3 (suppressor of defective silencing 3 homolog (S. cerevisiae))
- Tfcp2l1 (transcription factor CP2-like 1)
- Zfp217 (zinc finger protein 217)

Regulator: Gatad2a (GATA zinc finger domain containing 2A)
